cataract 36
Homo sapiens, GenCC gene-disease validity submissions

Identifier: MONDO:0013484

Genes (1):
- TDRD7 (tudor domain containing 7): strong (autosomal recessive, Labcorp Genetics (formerly Invitae)) PMID:21436445 PMID:28418495; strong (autosomal recessive, PanelApp Australia) PMID:21436445 PMID:28837160; moderate (autosomal recessive, G2P) PMID:21436445 PMID:28418495
